IMP catabolic process
Bos taurus, Gene Ontology annotations

The chemical reactions and pathways resulting in the breakdown of IMP, inosine monophosphate.

Identifier: GO:0006204
Synonyms: IMP breakdown; IMP catabolism; IMP degradation
Parent terms: is a purine ribonucleotide catabolic process; is a purine ribonucleoside monophosphate catabolic process; is a IMP metabolic process
Aspect: biological process
Evidence codes: IEA electronic annotation

Genes annotated directly (2):
- NT5C1A (5'-nucleotidase, cytosolic IA): involved in, IEA
- URAD (ureidoimidazoline (2-oxo-4-hydroxy-4-carboxy-5-) decarboxylase): involved in, IEA
